Compound: Esculin
Species: Homo sapiens
Database: DSigDB
Evidence: text mining of abstracts

Genes named with it (5):
- BBS9 (Bardet-Biedl syndrome 9): PMID 24744015, 19749029, 23002045, 24567080, 24052366, 23771619
- CSN2 (casein beta): PMID 19915107, 20572870, 22102083, 20729309, 21257691, 22003041
- SERPINF2 (serpin family F member 2): PMID 23796643, 20023061, 22059292, 20675441, 21602360
- SLC25A21 (solute carrier family 25 member 21): PMID 20729309, 23291881, 22003041, 21908680, 23124191
- SLC7A1 (solute carrier family 7 member 1): PMID 21419859, 20889766, 20820783, 23883714, 22736101, 23264498
